chorismate synthase activity
Pseudomonas aeruginosa PAO1, Gene Ontology annotations

Catalysis of the reaction: 5-O-(1-carboxyvinyl)-3-phosphoshikimate = chorismate + phosphate.

Identifier: GO:0004107
Parent terms: is a carbon-oxygen lyase activity, acting on phosphates
Aspect: molecular function
Evidence codes: IBA biological aspect of ancestor; IEA electronic annotation

Genes annotated directly (1):
- aroC (chorismate synthase): enables, IEA; IBA
